Organism: Homo sapiens
Source: DisGeNET, all sources
Class: Disease or Syndrome

Score 0.3 or more (2):
IL31RA OSMR

Score below 0.1, mostly text-mined (7):
- RET (ret proto-oncogene)
- APOA1 (apolipoprotein A1)
- APOE (apolipoprotein E)
- GSN (gelsolin)
- MT1A (metallothionein 1A)
- NTRK1 (neurotrophic receptor tyrosine kinase 1)
- TTR (transthyretin)

Disease: Amyloidosis, Primary Cutaneous
UMLS: C0268397
